Gene set: BRCA1-RNA polymerase II complex (human)
Species: Homo sapiens
Database: Enrichr library CORUM
Set type: subunits of a protein complex or assembly
Resource: http://mips.helmholtz-muenchen.de/genre/proj/corum/

Genes (26):
POLR2A, POLR2F, POLR2G, POLR2J, GTF2H4, GTF2H2B, POLR2L, GTF2H3, POLR2E, GTF2F1, POLR2C, TBP, GTF2E1, ERCC2, GTF2F2, GTF2E2, MED21, POLR2D, POLR2B, POLR2K, GTF2H1, GTF2B, ERCC3, BRCA1, POLR2H,
POLR2I
